Organism: Homo sapiens
Source: DSigDB
Evidence: kinase inhibitor profiling, Kinome Scan panel

Targets (184):
- TBK1: Kd 130.0 nM
- STK33: Kd 140.0 nM
- HIPK4: Kd 1000.0 nM
- FLT3: Kd 6.6 nM; Kd 20.0 nM; Kd 60.0 nM; Kd 13.0 nM
- DAPK1: Kd 360.0 nM
- MAP4K3: Kd 150.0 nM
- STK38: Kd 390.0 nM
- MARK4: Kd 210.0 nM
- ALK: Kd 660.0 nM
- JAK3: Kd 39.0 nM
- MAP4K4 (mitogen-activated protein kinase kinase kinase kinase 4): Kd 33.0 nM
- STK11: Kd 240.0 nM
- EPHA3: Kd 810.0 nM
- CAMKK1: Kd 210.0 nM
- BMPR1B: Kd 120.0 nM
- NTRK2: Kd 140.0 nM
- IRAK4: Kd 680.0 nM
- MAPK8: Kd 580.0 nM
- PAK5 (p21 (RAC1) activated kinase 5): Kd 390.0 nM
- BMPR2: Kd 370.0 nM
- NEK6: Kd 120.0 nM
- SIK2: Kd 560.0 nM
- STK39: Kd 890.0 nM
- GRK4: Kd 71.0 nM
- PLK4: Kd 21.0 nM
- KIT: Kd 53.0 nM; Kd 12.0 nM; Kd 76.0 nM; Kd 21.0 nM
- TNK1: Kd 580.0 nM
- CSNK1G2: Kd 580.0 nM
- RIOK1: Kd 47.0 nM
- PIP5K1A: Kd 51.0 nM
- NEK7: Kd 210.0 nM
- CLK2: Kd 93.0 nM
- CIT (citron rho-interacting serine/threonine kinase): Kd 650.0 nM
- MELK: Kd 210.0 nM
- STK17B: Kd 4.8 nM
- TAOK3: Kd 1000.0 nM
- MAP2K6: Kd 820.0 nM
- ACVR1: Kd 140.0 nM
- NTRK3: Kd 250.0 nM
- STK35: Kd 630.0 nM
- RPS6KA3: Kd 280.0 nM
- DYRK2: Kd 390.0 nM
- CDK14 (cyclin dependent kinase 14): Kd 870.0 nM
- SIK1: Kd 670.0 nM
- ULK1: Kd 53.0 nM
- HIPK3: Kd 580.0 nM
- MAP3K3: Kd 120.0 nM
- MERTK: Kd 750.0 nM
- CHEK1: Kd 710.0 nM
- PRKD3: Kd 780.0 nM
- DSTYK: Kd 660.0 nM
- MARK1: Kd 310.0 nM
- PHKG2: Kd 140.0 nM
- SYK: Kd 670.0 nM
- ITK: Kd 240.0 nM
- FYN: Kd 660.0 nM
- AURKB (aurora kinase B): Kd 88.0 nM
- STK17A: Kd 2.9 nM
- ACVR2B: Kd 370.0 nM
- MUSK: Kd 200.0 nM
- BMP2K: Kd 9.6 nM
- KDR: Kd 120.0 nM
- IGF1R: Kd 920.0 nM
- DAPK3: Kd 310.0 nM
- STK10: Kd 13.0 nM
- RPS6KA2: Kd 620.0 nM
- LRRK2: Kd 350.0 nM; Kd 45.0 nM
- RIOK3 (RIO kinase 3): Kd 61.0 nM
- PKN2: Kd 880.0 nM
- CDK4: Kd 730.0 nM; Kd 820.0 nM
- TNIK: Kd 28.0 nM
- DYRK1A: Kd 180.0 nM
- PKN1: Kd 580.0 nM
- ANKK1: Kd 82.0 nM
- NEK9: Kd 520.0 nM
- CDK16: Kd 830.0 nM
- INSRR (insulin receptor related receptor): Kd 420.0 nM
- SRPK2: Kd 15.0 nM
- FGFR2: Kd 850.0 nM
- MAP3K13: Kd 500.0 nM
- LTK: Kd 920.0 nM
- EIF2AK4: Kd 330.0 nM
- INSR: Kd 400.0 nM
- MAP4K2: Kd 11.0 nM
- ABL2: Kd 250.0 nM
- IRAK1: Kd 48.0 nM
- DYRK1B: Kd 940.0 nM
- GAK: Kd 260.0 nM
- JAK2: Kd 76.0 nM
- EPHA1: Kd 150.0 nM
- EPHA7: Kd 390.0 nM
- MAP3K7: Kd 36.0 nM
- CLK4 (CDC like kinase 4): Kd 49.0 nM
- MAP4K5: Kd 260.0 nM
- STK16: Kd 29.0 nM
- YES1: Kd 18.0 nM
- PRKAA1 (protein kinase AMP-activated catalytic subunit alpha 1): Kd 430.0 nM
- CLK1: Kd 64.0 nM
- CSNK2A2: Kd 230.0 nM
- MYLK: Kd 740.0 nM
- HUNK (hormonally up-regulated Neu-associated kinase): Kd 460.0 nM
- PDPK1: Kd 650.0 nM
- ABL1: Kd 24.0 nM; Kd 47.0 nM; Kd 12.0 nM; Kd 17.0 nM
- HIPK1: Kd 430.0 nM
- IKBKB: Kd 430.0 nM
- MAPK10: Kd 51.0 nM
- MAP2K2: Kd 850.0 nM
- SGK3: Kd 96.0 nM
- IKBKE: Kd 340.0 nM
- HIPK2: Kd 300.0 nM
- TTK: Kd 110.0 nM
- MST1R: Kd 810.0 nM
- FGFR1: Kd 370.0 nM
- PIP4K2B: Kd 94.0 nM
- DCLK3: Kd 86.0 nM
- TIE1 (tyrosine kinase with immunoglobulin like and EGF like domains 1): Kd 300.0 nM
- MAP2K3: Kd 150.0 nM
- MAP3K11: Kd 230.0 nM
- MAP3K12: Kd 67.0 nM
- FES: Kd 750.0 nM
- RPS6KB1: Kd 310.0 nM
- STK4: Kd 560.0 nM
- CAMK1D: Kd 530.0 nM
- MAP2K4: Kd 250.0 nM
- RIPK4: Kd 130.0 nM
- ZAP70: Kd 940.0 nM
- MAPK9: Kd 230.0 nM
- MINK1 (misshapen like kinase 1): Kd 25.0 nM
- MARK2: Kd 440.0 nM
- PDGFRA: Kd 130.0 nM
- MAP3K20: Kd 580.0 nM
- NUAK2: Kd 54.0 nM
- EPHB6: Kd 130.0 nM
- PDGFRB (platelet derived growth factor receptor beta): Kd 30.0 nM
- FLT1: Kd 73.0 nM
- FGFR3: Kd 280.0 nM
- PRKAA2: Kd 440.0 nM
- ACVR2A: Kd 320.0 nM
- SBK3: Kd 230.0 nM
- CAMKK2: Kd 470.0 nM
- SRPK3: Kd 200.0 nM
- JAK1: Kd 190.0 nM
- AXL: Kd 180.0 nM
- RET: Kd 35.0 nM; Kd 150.0 nM; Kd 47.0 nM
- SRPK1: Kd 55.0 nM
- TXK: Kd 580.0 nM
- RPS6KA6: Kd 440.0 nM
- ULK2: Kd 130.0 nM
- TYK2: Kd 160.0 nM; Kd 520.0 nM
- MAP4K1: Kd 63.0 nM
- FGR: Kd 440.0 nM
- PRP4K: Kd 270.0 nM
- ROCK1: Kd 300.0 nM
- MYLK4: Kd 170.0 nM
- IRAK3: Kd 240.0 nM
- CHEK2: Kd 95.0 nM
- PHKG1: Kd 210.0 nM
- BTK (Bruton tyrosine kinase): Kd 1000.0 nM
- MAP2K5: Kd 120.0 nM
- ULK3: Kd 120.0 nM
- CSNK1E: Kd 630.0 nM
- ROCK2: Kd 250.0 nM
- AURKC: Kd 59.0 nM
- MYO3A: Kd 740.0 nM
- NTRK1: Kd 270.0 nM
- MAP3K2: Kd 72.0 nM
- CHUK: Kd 180.0 nM
- MYLK2: Kd 52.0 nM
- RIPK1: Kd 64.0 nM
- PTK2B: Kd 760.0 nM
- SBK1: Kd 580.0 nM
- NEK3: Kd 1000.0 nM
- EGFR: Kd 640.0 nM; Kd 560.0 nM
- AURKA: Kd 650.0 nM
- CSF1R: Kd 120.0 nM
- MAP3K19: Kd 5.2 nM
- MET: Kd 570.0 nM; Kd 210.0 nM; Kd 170.0 nM
- SLK: Kd 13.0 nM
- CDK7: Kd 190.0 nM
- PRKG2: Kd 800.0 nM
- PAK3: Kd 460.0 nM
- AAK1: Kd 48.0 nM
- MAP3K9: Kd 650.0 nM
- MAP2K1: Kd 530.0 nM

Compound: KW-2449
